# post-embryonic eye morphogenesis

Organism: Canis lupus familiaris
Source: Gene Ontology annotations
Aspect: biological process
Evidence codes: IEA electronic annotation

The process, occurring after embryonic development, by which the anatomical structures of the eye are generated and organized. The eye is the organ of sight.

Genes annotated directly (2):
- MFAP2 (microfibril associated protein 2): involved in, IEA
- FBN1 (fibrillin 1): involved in, IEA

Identifier: GO:0048050
Parent terms: is a eye morphogenesis
